Organism: Rattus norvegicus
Source: Gene Ontology annotations
Aspect: biological process
Evidence codes: ISO sequence orthology

Genes annotated directly (1):
- Kat7 (lysine acetyltransferase 7): involved in, ISO

Further genes annotated to more specific terms (12):
Atrx, Blm, Ddi1, Ddi2, Ddx11, Nsmce3, Rad51, Rnf4, Rtf2, Spidr, Timeless, Trex1

GO term: response to hydroxyurea
Any process that results in a change in state or activity of a cell or an organism (in terms of movement, secretion, enzyme production, gene expression, etc.) as a result of a hydroxyurea stimulus.
Identifier: GO:0072710
Synonyms: response to HU
Parent terms: is a response to nitrogen compound
Child terms with annotated genes: cellular response to hydroxyurea (12)
